negative regulation of vascular associated smooth muscle cell apoptotic process (GO:1905460)
Rattus norvegicus, miEAA, GO Annotations mature

microRNAs (1):
- rno-miR-138-5p
